Organism: Danio rerio
Source: Alliance of Genome Resources disease annotations
Evidence codes: IEA electronic annotation

Associated genes (1):
- ndufa13 (NADH:ubiquinone oxidoreductase subunit A13): implicated via orthology, IEA based on NDUFA13 (Hsa)

Disease: nuclear type mitochondrial complex I deficiency 28
A nuclear type mitochondrial complex I deficiency that has material basis in homozygous or compound heterozygous mutation in the NDUFA13 gene on chromosome 19p13.11.
Identifier: DOID:0112095
Synonyms: MC1DN28
Parent terms: is a autosomal recessive disease; is a nuclear type mitochondrial complex I deficiency
